Gene list: P300 19829295 ChIP-Seq ESCs Human
Species: Homo sapiens
Database: Enrichr library ChEA 2022
Study: PMID:19829295
Set type: target genes near binding peaks of a transcription factor in ChIP experiments
Resource: https://maayanlab.cloud/chea3/

Genes (1594):
A2ML1, AASDH, AASS, ABCA1, ABCB5, ABCC4, ABCD3, ABCE1, ABCG2, ABHD13, ABLIM1, ACAP2, ACAT1, ACBD6, ACER2, ACSF2, ACSS3, ACTR2, ACTR3, ACTRT1, ACVR1C, ACVR2A, ADAD1, ADAM12, ADAMTS16,
ADAMTS19, ADAMTS20, ADAMTS3, ADAMTS5, ADAMTS6, ADAMTSL1, ADCK1, ADCY2, ADCY8, ADCYAP1, ADD3, ADK, ADM, ADRA2A, ADRA2C, AEBP2, AFAP1, AFG2A, AGAP1, AGBL1, AGFG2, AGPS, AGTR1, AKAP6, AKR1D1,
ALDH1A1, ALDH1A2, ALDH5A1, ALG1L2, ALLC, ALX1, AMDHD1, ANAPC7, ANGPT1, ANK2, ANKDD1A, ANKFN1, ANKH, ANKK1, ANKRD1, ANKRD28, ANKRD46, ANKRD50, ANKRD7, ANO2, ANO4, ANTXR1, ANXA1, ANXA10, ANXA3,
AOAH, AP1S2, AP2A2, AP3M2, AP4E1, APOBEC4, ARG1, ARHGAP10, ARHGAP12, ARHGAP15, ARHGAP18, ARHGAP21, ARHGAP24, ARHGAP28, ARHGEF35, ARHGEF7, ARID1B, ARL17B, ARL4A, ARL4C, ARMC9, ARRDC3, ASAP1, ASB15, ASCC3,
ASS1, ASTN2, ASZ1, ATF6, ATF7IP, ATG4C, ATG5, ATL2, ATP13A4, ATP13A5, ATP6AP2, ATP6V1A, ATP6V1C1, ATP6V1D, ATP6V1G3, ATP8B1, ATXN3L, AUH, AUTS2, AVPR1A, B3GALNT1, B3GALT1, B3GNT2, B3GNT5, BAG3,
BAMBI, BARHL2, BASP1, BCAR3, BCKDHB, BCL10, BCL11A, BCL2L14, BCOR, BEND3, BGN, BICD1, BIK, BMP2, BMP3, BMP6, BMPER, BNC2, BOD1, BTBD3, BTF3, BTG1, BTLA, C1D, C1GALT1,
C1QL3, C1QTNF9, C2CD4B, C8B, CABLES1, CACHD1, CACNA1E, CACNA2D1, CACNG2, CACNG3, CADM1, CADM2, CADPS, CAMK2D, CAP2, CAPZA1, CAPZA3, CARTPT, CASZ1, CAV1, CBL, CBLB, CBLL1, CBR4, CCDC112,
CCDC141, CCDC149, CCDC34, CCDC6, CCDC91, CCKBR, CCL2, CCNH, CCNL1, CCNYL1, CD302, CD36, CD82, CD83, CD9, CDC14C, CDC27, CDC42EP1, CDC42EP3, CDC50A, CDC7, CDCA2, CDCA7, CDCA7L, CDH10,
CDH18, CDH19, CDH20, CDH5, CDH6, CDH8, CDH9, CDK14, CDK17, CDKAL1, CDKN3, CDS1, CDYL, CELF4, CENPW, CEP135, CEP78, CHCHD3, CHD1, CHD6, CHD9, CHRM3, CHRM5, CHST3, CHST9,
CHSY3, CITED2, CLDN11, CLNK, CLSTN2, CMPK2, CNFN, CNIH3, CNKSR2, CNKSR3, CNOT2, CNOT4, CNTN1, CNTN4, CNTN5, CNTNAP2, CNTNAP4, CNTNAP5, COBL, COG6, COL2A1, COL6A3, COL8A1, COMMD1, COPG2,
CORO2B, COX7A2L, COX7C, COX8C, COXFA4L2, CPA3, CPA6, CPB1, CPEB2, CPT2, CPVL, CPXCR1, CR1, CR1L, CRADD, CREB1, CREB3L1, CRIM1, CRIPTO, CRTC1, CRTC3, CRYGD, CRYZ, CSF3R, CSGALNACT1,
CSH1, CSMD1, CSNK1G3, CSPP1, CSRNP3, CST8, CSTF2T, CTAGE1, CTCF, CTHRC1, CTNNA2, CTNNA3, CTNNBL1, CTPS2, CTSF, CTTNBP2, CUL1, CUL3, CUX2, CWC15, CXCL1, CXCL12, CXCL14, CXCL6, CXCR4,
CYLD, CYP17A1, CYP26A1, CYP4V2, CYP7B1, CYSLTR1, DACH1, DAD1, DAOA, DAZL, DBT, DCBLD2, DCC, DCDC1, DCHS2, DCK, DCP2, DCTD, DCUN1D1, DDAH1, DDHD1, DDHD2, DDX3X, DDX43, DDX60L,
DEFB110, DEFB115, DEGS1, DENND5A, DENND5B, DERA, DGKI, DGKK, DHRS12, DHX38, DIAPH2, DIAPH3, DICER1, DIRAS2, DIRAS3, DISC1, DISP1, DKK2, DLGAP1, DLGAP2, DLX1, DMRT3, DMXL1, DNAH9, DNAJB12,
DNAJB5, DNAJC1, DNAJC10, DNAJC12, DNAJC24, DNTT, DOCK3, DOCK9, DOK5, DPCD, DPP10, DPP6, DPT, DPYD, DPYSL3, DRG1, DSC1, DSEL, DTNA, DTNB, DTWD2, DUSP6, DYM, DYNC1H1, DYNC1LI1,
DYNC2H1, DYNLRB2, DYRK2, DYRK4, EBF2, EBPL, ECT2, EDARADD, EDIL3, EDN1, EDNRB, EEPD1, EFHD2, EFNA5, EFNB2, EGR2, ELL2, ELMO1, ELMO2, EML5, ENC1, ENKUR, ENO1, ENOX1, ENPEP,
ENPP6, ENTHD1, EPB41L5, EPC2, EPHA3, EPHA4, EPHA5, EPHA7, EPS8L3, EPSTI1, ERC2, ERG, ERH, ERI1, ERI3, ETAA1, ETNK1, ETS1, ETV1, EXO1, EXOC4, EXT1, EYA1, EZR, F11,
F2RL2, F5, FA2H, FABP1, FABP2, FAM114A2, FAM133A, FAM133B, FAM13C, FAM167A, FAM170A, FAM171A1, FAM185A, FAM20A, FAM3C, FAM43A, FAM47A, FAM9C, FANCL, FAR2, FARS2, FASTKD2, FAT1, FAT3, FAT4,
FBN2, FBXL5, FBXL7, FBXO15, FBXO2, FBXO33, FBXW11, FBXW7, FCER1A, FCHSD1, FECH, FEZF1, FEZF2, FGD4, FGF1, FGF13, FGF14, FGF19, FGF9, FGFR2, FGGY, FGL2, FHAD1, FHDC1, FIGN,
FILIP1, FKBP10, FLI1, FLRT2, FMN1, FMN2, FMR1NB, FNDC3A, FOXA1, FOXD3, FOXD4L3, FOXI3, FOXK1, FRAS1, FRAT2, FREM1, FRG1, FRMD4A, FRMD5, FRMPD4, FRS2, FRY, FSCB, FUCA1, FUT9,
FXR2, FZD1, FZD4, FZD5, FZD8, GABRB2, GABRG2, GABRG3, GABRP, GAD2, GADL1, GALC, GALNT1, GALNT2, GALNT7, GALNTL6, GAP43, GATA3, GBA3, GBE1, GCNT2, GDNF, GDPD2, GFPT1, GGA3,
GGTLC2, GHITM, GJA1, GJA10, GJD2, GLCE, GLDN, GLI3, GLIPR1L2, GLIPR2, GLRA1, GLRA2, GLRA3, GLUD2, GLUL, GNAI1, GNAL, GNAT3, GNG2, GNPNAT1, GOLGA4, GOLGA6L1, GOLGA6L10, GOLGA7, GOLM1,
GORAB, GPC3, GPC4, GPC6, GPN2, GPR12, GPR135, GPR139, GPR143, GPR158, GPR160, GPR183, GPR25, GPR26, GPR37, GPR65, GPRC5B, GRAMD1C, GRB10, GREM1, GRHL2, GRIA1, GRID2, GRIK2, GRIN2A,
GRIN2B, GRM3, GRPR, GSC, GSDMC, GSK3B, GSTCD, GTF2E2, GTF3A, GUCA1C, GUCA2B, GUCY1A2, GUCY2F, GUK1, GULP1, GYPC, GZMA, GZMB, HAAO, HABP2, HACE1, HAL, HCN1, HDAC6, HDAC9,
HDGFL1, HEATR3, HEATR5B, HEBP2, HELLS, HERC6, HEXB, HGF, HHAT, HHIP, HHIPL2, HHLA2, HIBADH, HIF1A, HIVEP1, HK3, HMGB1, HMGB2, HMGN3, HMOX1, HNF4G, HNMT, HOPX, HOXD3, HPS1,
HPS4, HRH4, HS3ST3A1, HS3ST3B1, HS3ST4, HS3ST5, HSD17B4, HSF2, HSPA13, HSPA8, HTR1A, HTR1B, HTR1D, HTR2A, HTR3A, HTR7, HUNK, HUS1B, IBSP, ICA1, ICOS, ID2, ID4, IDS, IER3IP1,
IER5, IFNA1, IGFBP1, IGFBP3, IGFBPL1, IGSF1, IGSF11, IL12RB2, IL17RD, IL1RAPL1, IL20RA, IL26, IMMP2L, IMPG1, INSC, INSIG2, INSM2, INTU, IPCEF1, IQCF6, IQCH, IQGAP1, IRF2BP1, IRS4, IRX1,
ISL1, ITGA4, ITGB3BP, ITPR2, ITPRIP, IVD, IVNS1ABP, JAG1, JAK1, JARID2, JUN, KATNB1, KBTBD8, KCNA4, KCND2, KCNE4, KCNG1, KCNH1, KCNH5, KCNIP4, KCNJ16, KCNJ2, KCNK12, KCNK2, KCNMA1,
KCNN2, KCNT2, KCNU1, KCNV2, KCTD12, KCTD16, KCTD8, KDM4C, KDM4D, KHDRBS2, KIAA1217, KIAA1671, KIAA1755, KIF14, KIF26B, KIF2A, KIF2B, KIF4B, KIF5C, KIF6, KIT, KITLG, KLF7, KLHL14, KLHL24,
KLHL7, KLHL8, KLK6, KPNA3, KRT37, KSR2, KTN1, KYNU, L1TD1, LAGE3, LAMA2, LAMA4, LAMP3, LANCL1, LANCL3, LARP1, LCORL, LDLRAD3, LEKR1, LEPROT, LGI1, LGR6, LHFPL1, LHX6, LIG4,
LINGO2, LIPG, LIPI, LITAF, LIX1, LMBRD1, LMO4, LNX1, LONP2, LPAR1, LPIN1, LRIG1, LRIG2, LRP2BP, LRPPRC, LRRC4C, LRRC8C, LRRK2, LRRN1, LRRN3, LRRTM1, LRRTM4, LSM3, LTBP1, LTV1,
LUZP1, LUZP2, LY86, LYN, LYPD1, LYPD6B, LYPLAL1, LYRM2, LYZL1, LZTS1, MACC1, MACROD2, MAGEB6, MAGEC2, MAGI1, MAML3, MAN2A1, MANEA, MAOA, MAP1B, MAP1LC3B2, MAP2, MAP2K6, MAP3K14, MAP3K7,
MAP4K3, MAP7, MAPK10, MAPK14, MAPK9, MAPT, MARCKS, MAS1, MAST4, MATN1, MAX, MB, MBL2, MBNL1, MBNL3, MBP, MC3R, MC4R, MC5R, MCF2L2, MCTP2, MDFIC, MDN1, MECOM, MED12L,
MED14, MED30, MEGF10, MEIS1, MEIS2, MEPE, MFHAS1, MGAM, MGMT, MID1IP1, MIPOL1, MITF, MKLN1, MLLT10, MLLT3, MMADHC, MME, MMP16, MN1, MNS1, MNX1, MORN2, MPDZ, MPP4, MPPED2,
MPZL1, MRAP2, MRM1, MRPL42, MRPL46, MRPS10, MRPS23, MRPS30, MRPS33, MRS2, MSC, MSI2, MSR1, MSX2, MTHFD2L, MTMR12, MTNR1A, MTNR1B, MUC4, MX1, MYB, MYCN, MYL10, MYLIP, MYO10,
MYO1D, MYO3A, MYO7A, MYOC, MYOZ2, MYPN, N4BP2, N4BP2L1, NAA15, NAA25, NAAA, NAALADL2, NAPB, NARS2, NAV2, NAV3, NBEA, NBPF15, NCAM1, NCF4, NCKAP1, NCKAP5, NCOA7, NDFIP2, NDST4,
NDUFS4, NDUFV2, NEB, NEDD1, NEDD4L, NEDD9, NEK11, NELL1, NELL2, NEUROD2, NEUROG2, NFATC2, NFATC3, NFIA, NFIB, NFKB2, NFRKB, NHS, NHSL1, NHSL2, NIPAL1, NKAIN2, NKAIN3, NKD1, NKX6-1,
NLGN4X, NMBR, NMUR2, NOL4, NOS1, NPAS3, NPFFR1, NPFFR2, NPY, NQO1, NQO2, NR2E3, NR2F2, NR4A2, NRF1, NRG1, NRP1, NRSN1, NRXN1, NTM, NTNG1, NUDT12, NUDT7, NUFIP2, NUP35,
NXPH2, NXT1, OC90, ODF1, OFD1, OLFML2A, OLIG3, OPCML, OPRK1, OR13F1, OR1E2, OR2A2, OR6S1, OR6Y1, OSTF1, OTOF, OTX2, OXNAD1, OXR1, P2RY1, PABPC4L, PACRG, PADI6, PANX1, PAPOLA,
PAPPA, PAPSS2, PARD3B, PARM1, PARP11, PARP12, PAX5, PCDH1, PCDH10, PCDH11X, PCDH18, PCDH20, PCDH7, PCDH9, PCDHAC2, PCLO, PCSK2, PCTP, PCYT1B, PDCD6IP, PDE1A, PDE2A, PDE3A, PDGFC, PDGFD,
PDHA2, PDHB, PDLIM3, PDP1, PDZK1IP1, PDZRN3, PDZRN4, PELI1, PELI2, PELO, PEX5, PEX5L, PFKP, PGA5, PGBD5, PHACTR2, PHC3, PHF3, PHKA2, PHKB, PIK3C2G, PIK3C3, PIK3R1, PIK3R5, PIKFYVE,
PILRA, PITX2, PJA1, PKDCC, PKIA, PKP1, PLAGL1, PLCL2, PLCXD2, PLD5, PLEKHA1, PLEKHA7, PLEKHG7, PLIN1, PLS3, PLXDC2, PLXNA2, PLXNC1, PLXND1, PMFBP1, PNPLA8, POC1A, PODXL, POFUT1, POFUT3,
POLE4, POLI, POLQ, POLR2I, POM121L12, POPDC1, POTEA, POTED, POU3F1, POU5F1B, PPARGC1A, PPFIA2, PPFIBP2, PPIC, PPP1R3B, PPP1R8, PPP2R2B, PPP3CA, PPP3R1, PPP4R2, PRB2, PRDM1, PRDM14, PRDM15, PRDM5,
PRDM6, PREB, PRELP, PREPL, PREX2, PRICKLE1, PRIM2, PRKAR1A, PRKCB, PRKD1, PRKX, PRMT3, PROK2, PROX1, PRR16, PRR18, PRR20B, PRRG1, PRRG4, PRSS23, PRSS55, PSAT1, PSD3, PSEN2, PSMA6,
PSMD6, PTBP2, PTCH1, PTER, PTGER2, PTGR1, PTH2R, PTN, PTPN1, PTPN13, PTPN14, PTPN21, PTPN22, PTPN9, PTPRC, PTPRG, PTPRK, PTPRZ1, PTTG2, PURG, PWWP2A, PXDN, PYDC2, PYHIN1, QTMAN,
RAB1A, RAB38, RAB4A, RAB9A, RAD54B, RAI14, RALYL, RAP2A, RAP2C, RAPGEF2, RARB, RASA1, RASGEF1B, RASGRF2, RASGRP3, RASL11A, RASSF6, RB1CC1, RBM19, RBM26, RBM43, RBM8A, RBMS1, RBMS3, RBPJL,
RBPMS, RC3H2, REEP3, REG3G, RELT, REPS2, RERE, REV1, RFC1, RFC3, RFK, RFPL2, RFPL4B, RFTN2, RGMB, RGS17, RGS18, RGS3, RGS6, RGS8, RGS9, RHAG, RIMS1, RIMS2, RIOK2,
RIPK2, RND3, RNF133, RNF144B, RNF17, RNF7, RNGTT, ROBO2, ROCK1, RORB, RPA4, RPH3A, RPRM, RPS10, RPS24, RPS6KA3, RPTOR, RRAGC, RRAS2, RRS1, RSBN1, RSL24D1, RSU1, RTN1, RTN4,
RTP3, RUNDC3B, RUNX1T1, RWDD3, RXFP1, RXRG, RYBP, RYR2, RYR3, S100A10, S100G, S100Z, S1PR1, SALL1, SAMD12, SAMD4A, SAMD5, SAMD9L, SAMSN1, SARS2, SATB1, SATB2, SCAMP1, SCEL, SCGN,
SCLT1, SCUBE2, SDHD, SDR16C5, SEC11C, SEC23A, SEC61G, SEMA3A, SEMA3D, SEMA3E, SEMA6A, SERINC5, SERP1, SERPINB12, SERPINB9, SERPINI2, SESN3, SESTD1, SFRP1, SGK1, SH2D1A, SH2D4B, SH3KBP1, SHB, SHC3,
SHISA6, SIAH2, SIM1, SIM2, SIX2, SIX3, SKAP2, SKIL, SLC10A2, SLC13A1, SLC14A2, SLC15A1, SLC15A2, SLC16A2, SLC16A9, SLC17A6, SLC17A8, SLC22A1, SLC22A16, SLC24A2, SLC24A3, SLC25A12, SLC25A13, SLC25A29, SLC25A31,
SLC29A3, SLC30A1, SLC30A10, SLC30A4, SLC30A5, SLC30A9, SLC35B3, SLC35F4, SLC37A1, SLC39A10, SLC39A11, SLC39A8, SLC3A1, SLC45A1, SLC4A3, SLC6A15, SLC6A4, SLC6A6, SLC7A11, SLC7A14, SLC9A9, SLCO5A1, SLIT2, SLITRK1, SLITRK3,
SLITRK5, SLITRK6, SMAD6, SMARCA2, SMC2, SMC5, SMOC2, SNCAIP, SNRK, SNRPF, SNTB1, SNTG1, SNTG2, SNX2, SNX25, SNX9, SOCS1, SOCS4, SOD3, SOX11, SOX14, SOX2, SOX3, SOX4, SOX5,
SP4, SP8, SPAG16, SPANXN4, SPATA7, SPHKAP, SPOPL, SPP2, SPRY2, SPTLC3, SRPK2, SRRM1, SRRM4, SS18, SSB, SSBP2, SSR3, ST3GAL4, ST3GAL6, ST6GALNAC3, ST6GALNAC5, ST7, ST7L, ST8SIA4, STAG1,
STAG2, STAU1, STC1, STK24, STK32A, STK38L, STMN3, STON1-GTF2A1L, STXBP5L, SUCLA2, SUCNR1, SUGT1, SULF1, SUMF1, SV2B, SWAP70, SYN3, SYNE2, SYNPR, SYT1, SYT10, SYT4, TACC1, TACR3, TAF1A,
TAF4B, TAF8, TALDO1, TANC1, TANC2, TBCA, TBCB, TBCEL, TBL1X, TBL1XR1, TBX3, TCEA3, TCEAL1, TCERG1L, TCF12, TCF7L2, TCP11, TEAD1, TECRL, TESC, TEX13A, TFAP2A, TFAP2B, TFDP2, TFEC,
TFPI2, TGFB2, TGFBR2, TGFBRAP1, TGIF1, TGOLN2, THADA, THNSL2, THRB, THSD7A, THSD7B, THUMPD2, THUMPD3, THY1, TIAM2, TKT, TLE1, TLE4, TLK1, TLL1, TLL2, TLR3, TLR4, TLR7, TM4SF1,
TMCO5A, TMED5, TMEM106B, TMEM114, TMEM117, TMEM126B, TMEM132C, TMEM135, TMEM14C, TMEM158, TMEM161B, TMEM18, TMEM182, TMEM192, TMEM212, TMEM217, TMEM229A, TMEM37, TMEM38B, TMEM44, TMEM47, TMEM53, TMPRSS15, TMTC2, TNFRSF11A,
TNFRSF9, TNFSF4, TNP1, TNPO3, TNRC6A, TNS3, TOE1, TOM1L1, TOX, TP53AIP1, TPD52L3, TPH2, TPR, TPRA1, TPRG1, TRAPPC9, TRDN, TRIB1, TRIB2, TRIM29, TRIM45, TRIM47, TRIM56, TRIM59, TRIM71,
TRIO, TRIP4, TRPC3, TRPC5, TRPC6, TRPM3, TRPS1, TSHZ2, TSPAN17, TSPAN18, TSSK1B, TTC4, TTC9, TUSC1, TUSC3, TWSG1, TXNDC2, TYR, UAP1, UBE2E2, UBE2G1, UBE2U, UBP1, UBR3, UCHL1,
UFM1, UGDH, UGT2A3, UGT2B7, ULK4, UNC5CL, UNC5D, USH2A, USP12, USP20, USP22, USP33, USP44, USPL1, UST, UTRN, UXS1, VAT1L, VAV3, VAX1, VCAN, VGLL3, VIM, VNN1, VPS33B,
VRK2, VSTM2A, VWDE, WBP4, WDFY2, WDFY3, WDR11, WDR26, WDR7, WDR72, WDSUB1, WFIKKN2, WIF1, WIPF1, WIPF3, WNT11, WNT5A, WNT8B, WWC1, XIRP2, XKR4, XPNPEP1, XRCC2, XRN1, XYLT1,
YIPF7, YPEL5, YWHAZ, ZBED5, ZBTB10, ZBTB26, ZC3H12B, ZC3H12C, ZC3H13, ZC3H15, ZCCHC2, ZCCHC7, ZDHHC7, ZEB2, ZFHX3, ZFHX4, ZFP36L2, ZFY, ZHX2, ZIC3, ZMAT3, ZMAT4, ZNF236, ZNF280D, ZNF283,
ZNF292, ZNF32, ZNF324, ZNF396, ZNF423, ZNF462, ZNF503, ZNF516, ZNF529, ZNF607, ZNF608, ZNF644, ZNF691, ZNF711, ZNF717, ZNF8, ZRSR2, ZSWIM2, ZWINT
